Organism: Homo sapiens
Source: DSigDB
Evidence: kinase inhibitor profiling, RBC panel

Targets (1):
- PDGFRA (platelet derived growth factor receptor alpha): 5.9% of control activity at 0.5uM

Compound: Imatinib
